# chitinase activity

Organism: Bos taurus
Source: Gene Ontology annotations
Aspect: molecular function
Evidence codes: IBA biological aspect of ancestor; IEA electronic annotation; ISS sequence or structural similarity

Catalysis of the hydrolysis of (1->4)-beta linkages of N-acetyl-D-glucosamine (GlcNAc) polymers of chitin and chitodextrins.

Genes annotated directly (5):
- CHIA (chitinase acidic): enables, IBA; IEA; ISS
- CTBS (chitobiase): enables, IBA
- F1MVE6: enables, IBA; IEA
- LOC100138271 (oviduct-specific glycoprotein-like): enables, IBA
- OVGP1 (oviductal glycoprotein 1): enables, IBA

Shown not to apply (1):
- CHI3L1 (chitinase 3 like 1): enables, IBA

Identifier: GO:0004568
Parent terms: is a hydrolase activity, hydrolyzing O-glycosyl compounds
Child terms with annotated genes: endochitinase activity (3)
